Phenotype: Underfolded helix
Species: Homo sapiens
Database: Human Phenotype Ontology gene annotations
Description: Underdevelopment of the helix that either affects the entire helix, or is localized.
Identifier: HP:0008577
Synonyms: Poorly folded helices
Parent terms: is a Abnormally folded helix
Child terms with annotated genes: Underfolded superior helices (2)

Genes with this phenotype in their diseases (5):
- COL2A1 (collagen type II alpha 1 chain): Spondylometaphyseal dysplasia, 'corner fracture' type (ORPHA:93315, occasional)
- FN1 (fibronectin 1): Spondylometaphyseal dysplasia, 'corner fracture' type (ORPHA:93315, occasional)
- RECQL4 (RecQ like helicase 4): Rothmund-Thomson syndrome type 2 (OMIM:268400, 1/2)
- SCNM1 (sodium channel modifier 1): orofaciodigital syndrome 19 (OMIM:620107, 1/4)
- TMEM94 (transmembrane protein 94): intellectual developmental disorder with cardiac defects and dysmorphic facies (OMIM:618316, 2/10)

Further genes annotated to more specific terms (2):
- SLC16A2 (solute carrier family 16 member 2)
- SLC6A8 (solute carrier family 6 member 8)
